microRNA set: co-translational protein modification (GO:0043686)
Species: Mus musculus
Database: miEAA, GO Annotations indirect mature

microRNAs (5):
- mmu-miR-136-5p
- mmu-miR-340-5p
- mmu-miR-466f-3p
- mmu-miR-467f
- mmu-miR-669m-3p
